Disease: Malignant hyperthermia of anesthesia
Species: Homo sapiens
Database: Orphanet rare diseases and associated genes
Description: Malignant hyperthermia (MH) is a pharmacogenetic disorder of skeletal muscle that presents as a hypermetabolic response to potent volatile anesthetic gases such as halothane, sevoflurane, desflurane and the depolarizing muscle relaxant succinylcholine, and rarely, to stresses such as vigorous exercise and heat.
Identifier: ORPHA:423
Parent terms: is a Neurological muscular channelopathy due to a genetic ryanodine receptor defect; is a Rare disease with malignant hyperthermia

Associated genes (2):
- RYR1 (ryanodine receptor 1): disease-causing germline mutation(s), PMID:20301325
- CACNA1S (calcium voltage-gated channel subunit alpha1 S): major susceptibility factor, PMID:9175745 PMID:9199552 PMID:20301325
